# positive regulation of tendon cell differentiation

Organism: Mus musculus
Source: Gene Ontology annotations
Aspect: biological process
Evidence codes: IDA direct assay; IMP mutant phenotype; ISO sequence orthology

Any process that activates or increases the frequency, rate or extent of tendon cell differentiation.

Genes annotated directly (3):
- Gdf7 (growth differentiation factor 7): involved in, IDA PMID:21412429
- Lrrc32 (leucine rich repeat containing 32): involved in, ISO
- Nr5a2 (nuclear receptor subfamily 5, group A, member 2): involved in, IMP PMID:36905926

Identifier: GO:2001051
Synonyms: positive regulation of muscle attachment cell differentiation
Parent terms: is a positive regulation of cell differentiation; is a regulation of tendon cell differentiation
Regulates: positively regulates tendon cell differentiation
